# L3MBTL1 (L3MBTL histone methyl-lysine binding protein 1)

Organism: Homo sapiens
Source: TFLink, small- and large-scale evidence

Targets (2):
RUNX1, MYC
